microRNA set: leucine binding (GO:0070728)
Species: Homo sapiens
Database: miEAA, GO Annotations indirect mature

microRNAs (302):
hsa-miR-4499, hsa-miR-1184, hsa-miR-3908, hsa-miR-4266, hsa-miR-152-3p, hsa-miR-6847-5p, hsa-miR-1296-3p, hsa-miR-6516-3p, hsa-miR-32-5p, hsa-miR-3612, hsa-miR-3685, hsa-miR-665, hsa-miR-6810-5p, hsa-miR-6794-5p, hsa-miR-148b-3p, hsa-miR-513c-3p, hsa-miR-1825, hsa-miR-4692, hsa-miR-561-3p, hsa-miR-499b-5p, hsa-miR-609, hsa-miR-1226-3p, hsa-miR-580-3p, hsa-miR-6796-3p, hsa-miR-561-5p,
hsa-miR-219a-2-3p, hsa-miR-1207-5p, hsa-miR-519a-3p, hsa-miR-491-5p, hsa-miR-6780b-5p, hsa-miR-6128, hsa-miR-6806-5p, hsa-miR-569, hsa-miR-3148, hsa-miR-576-3p, hsa-miR-6504-3p, hsa-miR-6869-5p, hsa-miR-6830-5p, hsa-miR-1257, hsa-miR-3613-3p, hsa-miR-940, hsa-miR-507, hsa-miR-6768-5p, hsa-miR-202-5p, hsa-miR-129-5p, hsa-miR-4257, hsa-miR-1185-2-3p, hsa-miR-4731-3p, hsa-miR-4790-3p, hsa-miR-4455,
hsa-miR-496, hsa-miR-2053, hsa-miR-6809-5p, hsa-miR-20a-5p, hsa-miR-363-3p, hsa-miR-581, hsa-miR-200b-3p, hsa-miR-3912-5p, hsa-miR-3942-5p, hsa-miR-4725-3p, hsa-miR-5697, hsa-miR-758-5p, hsa-miR-1301-3p, hsa-miR-6883-5p, hsa-miR-93-3p, hsa-miR-3616-3p, hsa-miR-3606-3p, hsa-miR-3179, hsa-miR-6893-5p, hsa-miR-6785-5p, hsa-miR-133a-3p, hsa-miR-4756-5p, hsa-miR-182-5p, hsa-miR-187-5p, hsa-miR-384,
hsa-miR-519c-3p, hsa-miR-5587-5p, hsa-miR-5195-3p, hsa-miR-625-5p, hsa-miR-6808-5p, hsa-miR-1249-5p, hsa-miR-1205, hsa-miR-3928-3p, hsa-miR-3202, hsa-miR-592, hsa-miR-1909-3p, hsa-miR-584-5p, hsa-miR-92b-3p, hsa-miR-513b-3p, hsa-miR-3942-3p, hsa-miR-375-3p, hsa-miR-539-5p, hsa-miR-3657, hsa-miR-6864-5p, hsa-miR-7852-3p, hsa-miR-6876-5p, hsa-miR-323a-3p, hsa-miR-1271-5p, hsa-miR-3191-3p, hsa-miR-203b-3p,
hsa-miR-297, hsa-miR-4695-5p, hsa-miR-519d-3p, hsa-miR-606, hsa-miR-1827, hsa-miR-93-5p, hsa-miR-6792-5p, hsa-miR-8084, hsa-miR-92a-3p, hsa-miR-6509-3p, hsa-miR-4701-3p, hsa-miR-431-5p, hsa-miR-484, hsa-miR-450b-5p, hsa-miR-567, hsa-miR-548t-5p, hsa-miR-4281, hsa-miR-6722-3p, hsa-miR-4491, hsa-miR-4672, hsa-miR-3158-5p, hsa-miR-1262, hsa-miR-374a-5p, hsa-miR-19b-3p, hsa-miR-4660,
hsa-miR-130a-5p, hsa-miR-25-3p, hsa-miR-24-3p, hsa-miR-3152-3p, hsa-miR-4669, hsa-miR-374c-5p, hsa-miR-4796-3p, hsa-miR-409-3p, hsa-miR-31-5p, hsa-miR-6733-5p, hsa-miR-4697-3p, hsa-miR-125b-2-3p, hsa-miR-7151-5p, hsa-miR-3668, hsa-miR-17-3p, hsa-miR-6806-3p, hsa-miR-6515-5p, hsa-miR-5191, hsa-miR-2467-3p, hsa-miR-34a-5p, hsa-miR-429, hsa-miR-873-3p, hsa-miR-337-3p, hsa-miR-4322, hsa-miR-126-5p,
hsa-miR-219a-1-3p, hsa-miR-3660, hsa-miR-6798-5p, hsa-miR-1283, hsa-miR-3646, hsa-miR-20b-5p, hsa-miR-3159, hsa-miR-199b-5p, hsa-miR-4712-3p, hsa-miR-4657, hsa-miR-4424, hsa-miR-6783-5p, hsa-miR-650, hsa-miR-1299, hsa-miR-4265, hsa-miR-4766-3p, hsa-miR-17-5p, hsa-miR-4514, hsa-miR-148a-3p, hsa-miR-4276, hsa-miR-5093, hsa-miR-766-5p, hsa-miR-4762-3p, hsa-miR-99a-5p, hsa-miR-4476,
hsa-miR-200c-3p, hsa-miR-4526, hsa-miR-34c-5p, hsa-miR-185-5p, hsa-miR-3924, hsa-miR-5197-5p, hsa-miR-4716-3p, hsa-miR-4738-3p, hsa-miR-548ah-5p, hsa-miR-6510-5p, hsa-miR-377-3p, hsa-miR-106a-5p, hsa-miR-3928-5p, hsa-miR-5100, hsa-miR-3161, hsa-miR-6815-3p, hsa-miR-526b-3p, hsa-miR-888-3p, hsa-miR-6891-5p, hsa-miR-4761-3p, hsa-miR-223-3p, hsa-miR-335-5p, hsa-miR-4703-5p, hsa-miR-622, hsa-miR-511-5p,
hsa-let-7a-5p, hsa-miR-33a-3p, hsa-miR-19a-3p, hsa-miR-6739-5p, hsa-miR-4330, hsa-miR-1321, hsa-miR-145-5p, hsa-miR-5580-3p, hsa-miR-4747-5p, hsa-miR-449b-5p, hsa-miR-873-5p, hsa-miR-501-3p, hsa-miR-875-3p, hsa-miR-23b-3p, hsa-miR-651-3p, hsa-miR-6736-5p, hsa-miR-3609, hsa-miR-26b-5p, hsa-miR-96-5p, hsa-miR-513a-3p, hsa-miR-5196-5p, hsa-miR-653-5p, hsa-miR-548az-5p, hsa-miR-154-5p, hsa-miR-557,
hsa-miR-4694-5p, hsa-miR-199a-5p, hsa-miR-4763-3p, hsa-miR-218-2-3p, hsa-miR-548e-5p, hsa-miR-149-3p, hsa-miR-5589-3p, hsa-miR-5190, hsa-miR-106a-3p, hsa-miR-502-3p, hsa-miR-4728-5p, hsa-miR-6804-5p, hsa-miR-5047, hsa-miR-6721-5p, hsa-miR-205-3p, hsa-miR-8068, hsa-miR-4779, hsa-miR-23a-3p, hsa-miR-3173-3p, hsa-miR-4748, hsa-miR-6124, hsa-miR-6801-5p, hsa-miR-4732-3p, hsa-miR-21-5p, hsa-miR-3927-5p,
hsa-miR-6511a-5p, hsa-miR-3143, hsa-miR-374b-5p, hsa-miR-6771-5p, hsa-miR-3680-5p, hsa-miR-1245b-3p, hsa-miR-1243, hsa-miR-4477a, hsa-miR-3688-5p, hsa-miR-7847-3p, hsa-miR-4739, hsa-miR-4474-3p, hsa-miR-23c, hsa-miR-1910-3p, hsa-miR-4296, hsa-miR-4725-5p, hsa-miR-219b-3p, hsa-miR-7515, hsa-miR-3144-5p, hsa-miR-106b-5p, hsa-miR-143-5p, hsa-let-7f-2-3p, hsa-miR-1279, hsa-miR-885-5p, hsa-miR-367-3p,
hsa-miR-4519, hsa-miR-1185-1-3p, hsa-miR-519b-3p, hsa-miR-4652-5p, hsa-miR-3915, hsa-miR-4533, hsa-miR-7973, hsa-miR-4464, hsa-miR-4801, hsa-miR-425-3p, hsa-miR-655-3p, hsa-miR-3680-3p, hsa-miR-3153, hsa-miR-193b-3p, hsa-miR-3654, hsa-miR-891a-3p, hsa-miR-4436b-5p, hsa-miR-4271, hsa-miR-548au-3p, hsa-miR-133b, hsa-miR-6797-5p, hsa-miR-6856-3p, hsa-miR-644a, hsa-miR-590-3p, hsa-miR-4317,
hsa-miR-4503, hsa-miR-449a
